GO term: uracil biosynthetic process
Species: Candida tropicalis MYA-3404
Database: Gene Ontology annotations
Description: The chemical reactions and pathways resulting in the formation of uracil, 2,4-dioxopyrimidine, one of the pyrimidine bases occurring in RNA, but not in DNA.
Identifier: GO:0046107
Synonyms: uracil anabolism; uracil biosynthesis; uracil formation; uracil synthesis
Parent terms: is a pyrimidine nucleobase biosynthetic process; is a uracil metabolic process
Aspect: biological process
Evidence codes: IEA electronic annotation

Genes annotated directly (1):
- URA3 (orotidine-5'-phosphate decarboxylase): acts upstream of or within, IEA
